GOBP_POSITIVE_REGULATION_OF_VOLTAGE_GATED_CALCIUM_CHANNEL_ACTIVITY
Mus musculus, MSigDB 2026.2.Mm, GO biological process

positive regulation of voltage-gated calcium channel activity

Exact source: GO:1901387

Members (14):
- Cacnb3 (calcium channel, voltage-dependent, beta 3 subunit)
- Nipsnap2 (nipsnap homolog 2)
- Stac (src homology three (SH3) and cysteine rich domain)
- S100a1 (S100 calcium binding protein A1)
- Snap25 (synaptosomal-associated protein 25)
- Kcne2 (potassium voltage-gated channel, Isk-related subfamily, gene 2)
- Ehd3 (EH-domain containing 3)
- Fgf14 (fibroblast growth factor 14)
- Cacnb4 (calcium channel, voltage-dependent, beta 4 subunit)
- Kcne3 (potassium voltage-gated channel, Isk-related subfamily, gene 3)
- Stac3 (SH3 and cysteine rich domain 3)
- Kcne1 (potassium voltage-gated channel, Isk-related subfamily, member 1)
- Cacna2d1 (calcium channel, voltage-dependent, alpha2/delta subunit 1)
- Stac2 (SH3 and cysteine rich domain 2)
